# WAY-331858

Organism: Homo sapiens
Source: Probes & Drugs

Targets (8):
- LMNA (lamin A/C): biochemical pActivity 4.8
- MAPK1 (mitogen-activated protein kinase 1): biochemical pActivity 4.4
- ALDH1A1 (aldehyde dehydrogenase 1 family member A1): biochemical pActivity 4.85
- MAPT (microtubule associated protein tau): biochemical pActivity 4.75
- HTT (huntingtin): biochemical pActivity 4.8
- NPSR1 (neuropeptide S receptor 1): biochemical pActivity 5.0
- GAA (alpha glucosidase): biochemical pActivity 4.55
- TSHR (thyroid stimulating hormone receptor): biochemical pActivity 5.3
